Spliceosome complex a (SPL-C-A)
Drosophila melanogaster, FlyBase gene groups

Identifier: FBgg0000535
Parent terms: subgroup of Spliceosome complex intermediates (SPL-INT)

Members (50):
- CG4896 (uncharacterized protein)
- Prp40 (pre-mRNA processing factor 40)
- snRNA:U2:14B (small nuclear RNA U2 at 14B)
- Sf3a2 (Splicing factor 3a subunit 2)
- scaf6 (SR-related CTD associated factor 6)
- snRNA:U2:38ABb (small nuclear RNA U2 at 38AB b)
- CG4887 (uncharacterized protein)
- hfp (half pint)
- snRNP-U1-C (small ribonucleoprotein particle U1 subunit C)
- Dhx15 (DEAH-box helicase 15)
- snRNA:U2:34ABb (small nuclear RNA U2 at 34AB b)
- Phf5a (PHD finger protein 5a)
- Sf3b5 (Splicing factor 3b subunit 5)
- SmD2 (Small ribonucleoprotein particle protein SmD2)
- SmD3 (Small ribonucleoprotein particle protein SmD3)
- snRNA:U1:95Cb (small nuclear RNA U1 at 95C b)
- CG4119 (uncharacterized protein)
- Sf3b1 (Splicing factor 3b subunit 1)
- CG31550 (uncharacterized protein)
- snRNA:U1:95Cc (small nuclear RNA U1 at 95C c)
- SmB (Small ribonucleoprotein particle protein SmB)
- Spx (Spliceosomal protein on the X)
- Hrb87F (Heterogeneous nuclear ribonucleoprotein at 87F)
- Hrb98DE (Heterogeneous nuclear ribonucleoprotein at 98DE)
- Spf30 (Splicing factor 30)
- snRNP-U1-70K (small ribonucleoprotein particle U1 subunit 70K)
- snRNA:U2:34ABc (small nuclear RNA U2 at 34AB c)
- U2af50 (U2 small nuclear riboprotein auxiliary factor 50)
- U2A (U2A)
- Sf3b6 (Splicing factor 3b subunit 6)
- SF1 (Splicing factor 1)
- snf (sans fille)
- CG9346 (uncharacterized protein)
- Prp5 (pre-mRNA processing factor 5)
- SmE (Small ribonucleoprotein particle protein SmE)
- snRNA:U2:38ABa (small nuclear RNA U2 at 38AB a)
- snRNA:U1:82Eb (small nuclear RNA U1 at 82Eb)
- snRNA:U1:95Ca (small nuclear RNA U1 at 95C a)
- Sf3a1 (Splicing factor 3a subunit 1)
- SNRPG (Small nuclear ribonucleoprotein G)
- SmF (Small ribonucleoprotein particle protein SmF)
- SmD1 (Small ribonucleoprotein particle protein SmD1)
- snRNA:U2:34ABa (small nuclear RNA U2 at 34AB a)
- snRNA:U1:21D (small nuclear RNA U1 at 21D)
- noi (noisette)
- Sf3b2 (Splicing factor 3b subunit 2)
- Sf3b3 (Splicing factor 3b subunit 3)
- U2af38 (U2 small nuclear riboprotein auxiliary factor 38)
- Spf45 (Spf45)
- sqd (squid)
